Curated Gene Ontology annotations of one organism
Evidence codes: ISS sequence or structural similarity

L-lactate dehydrogenase (NAD+) activity (molecular function, GO:0004459)
- ldha (L-lactate dehydrogenase A chain): enables, ISS

Organism: Paranotothenia magellanica
